Organism: Danio rerio
Source: Gene Ontology annotations
Aspect: cellular component
Evidence codes: IBA biological aspect of ancestor; ISS sequence or structural similarity

Genes annotated directly (1):
- micos13 (mitochondrial contact site and cristae organizing system subunit 13): is active in, IBA | located in, ISS

GO term: mitochondrial crista junction
A tubular structure of relatively uniform size that connects a mitochondrial crista to the mitochondrial inner boundary membrane.
Identifier: GO:0044284
Synonyms: crista junction; cristae junction
Parent terms: is a organelle membrane contact site; part of mitochondrial inner membrane
